Organism: Mus musculus
Source: Gene Ontology annotations
Aspect: biological process
Evidence codes: IMP mutant phenotype

Genes annotated directly (4):
- Agbl4 (ATP/GTP binding protein-like 4): acts upstream of or within, IMP PMID:29593216
- Klf4 (Kruppel-like transcription factor 4 (gut)): acts upstream of or within, IMP PMID:29593216
- Ttll1 (tubulin tyrosine ligase-like 1): acts upstream of or within, IMP PMID:29593216
- Ttll4 (tubulin tyrosine ligase-like family, member 4): acts upstream of or within, IMP PMID:29593216

GO term: regulation of blastocyst development
Any process that modulates the frequency, rate or extent of blastocyst development.
Identifier: GO:0120222
Parent terms: is a regulation of developmental process
Regulates: regulates blastocyst development
